# PD096152

Organism: Homo sapiens
Source: Probes & Drugs

Targets (16):
- S1PR4 (sphingosine-1-phosphate receptor 4): cellular pActivity 6.23
- KMT2A (lysine methyltransferase 2A): biochemical pActivity 4.8
- AGTR1 (angiotensin II receptor type 1): biochemical pActivity 5.43
- MAPT (microtubule associated protein tau): biochemical pActivity 4.75
- LMNA (lamin A/C): biochemical pActivity 4.75
- RORC (RAR related orphan receptor C): biochemical pActivity 5.82
- HTT (huntingtin): biochemical pActivity 4.9
- MITF (melanocyte inducing transcription factor): cellular pActivity 5.26
- OPRK1 (opioid receptor kappa 1): biochemical pActivity 5.59
- FTL (ferritin light chain): biochemical pActivity 4.55
- CKS1B (CDC28 protein kinase regulatory subunit 1B): biochemical pActivity 5.66
- SLC40A1 (solute carrier family 40 member 1): cellular pActivity 4.3
- SKP2 (S-phase kinase associated protein 2): biochemical pActivity 5.66
- ALDH1A1 (aldehyde dehydrogenase 1 family member A1): biochemical pActivity 4.45
- S1PR1 (sphingosine-1-phosphate receptor 1): biochemical pActivity 5.85
- NPSR1 (neuropeptide S receptor 1): biochemical pActivity 5.0
